Set: ophn1
Organism: Homo sapiens
Source: Harmonizome dataset GeneRIF Biological Term Annotations
Set type: biological term
Association: gene-biological term associations from literature-supported statements describing functions of genes
Measurement: association by literature curation
oligophrenin 1. This gene encodes a Rho-GTPase-activating protein that promotes GTP hydrolysis of Rho subfamily members. Rho proteins are important mediators of intracellular signal transduction, which affects cell migration and cell morphogenesis. Mutations in this gene are responsible for OPHN1-related X-linked mental retardation with cerebellar hypoplasia and distinctive facial dysmorhphism. [provided by RefSeq, Jul 2008] (NCBI Entrez Gene Database, 4983)

Genes (4):
GP6, MT-ATP6, OPHN1, TMEFF2
